# nucleolus

Organism: Nakaseomyces glabratus CBS 138
Source: Gene Ontology annotations
Aspect: cellular component
Evidence codes: IEA electronic annotation

A small, dense body one or more of which are present in the nucleus of eukaryotic cells. It is rich in RNA and protein, is not bounded by a limiting membrane, and is not seen during mitosis. Its prime function is the transcription of the nucleolar DNA into 45S ribosomal-precursor RNA, the processing of this RNA into 5.8S, 18S, and 28S components of ribosomal RNA, and the association of these components with 5S RNA and proteins synthesized outside the nucleolus. This association results in the formation of ribonucleoprotein precursors; these pass into the cytoplasm and mature into the 40S and 60S subunits of the ribosome.

Genes annotated directly: located in, IEA (22):
- HDA1 (histone deacetylase HDA1)
- CAGL0H04411g
- CAGL0I02926g
- CAGL0J02200g
- CAGL0K02343g
- CAGL0D04620g
- CAGL0L11198g
- CAGL0C00473g
- CAGL0F01551g
- CAGL0M03751g
- CAGL0M13783g
- CAGL0L04510g
- CAGL0D05258g
- CAGL0F03531g
- CAGL0K01089g
- LIG4
- CAGL0M04081g
- CAGL0B03509g
- CAGL0F07403g
- CAGL0K06061g
- CAGL0F05621g
- CKA2 (casein kinase 2 catalytic subunit CKA2)

Further genes annotated to more specific terms (9):
- CAGL0K02431g
- CAGL0J08844g
- CAGL0K06941g
- CAGL0I07799g
- CAGL0I06688g
- NUC1 (ribonuclease)
- CAGL0M00990g
- CAGL0M03993g
- CAGL0A03168g

Identifier: GO:0005730
Parent terms: is a intracellular membraneless organelle; part of nuclear lumen
Child terms with annotated genes: RNA polymerase I transcription regulator complex (1); RNA polymerase I complex (4); nucleolar chromatin (3); small-subunit processome (1)
